congenital disorder of glycosylation Ik
Homo sapiens, Rat Genome Database disease ontology annotations

A congenital disorder of glycosylation I that is characterized by severe developmental and psychomotor delay, muscular hypotonia, intractable early-onset seizures, and microcephaly and has material basis in homozygous or compound heterozygous mutation in the gene encoding beta-1,4-mannosyltransferase on chromosome 16p13.

Identifier: DOID:0080563
Synonyms: ALG1-congenital disorder of glycosylation; ALG1-related condition; CDG1K; CDG Ik; CDGIk; congenital disorder of glycosylation 1k
Parent terms: is a congenital disorder of glycosylation type I; is a autosomal recessive disease
Evidence codes: EXP inferred from experiment; IAGP association of genotype and phenotype

Genes annotated directly (1):
- ALG1 (ALG1 chitobiosyldiphosphodolichol beta-mannosyltransferase): EXP from CTD; IAGP from ClinVar; IAGP from OMIM; 9 more
